# cryptococcosis

Organism: Caenorhabditis elegans
Source: Alliance of Genome Resources disease annotations
Evidence codes: IEA electronic annotation

An opportunistic mycosis that results in fungal infection and has material basis in Cryptococcus neoformans or Cryptococcus gattii.

Associated genes (1):
- cht-1 (putative endochitinase): marker via orthology, IEA based on Chia (Rno)

Identifier: DOID:12053
Synonyms: Busse-Buschke's disease; cryptococcal infection; cryptococcoses; European cryptococcosis; torula; Toruloses
Parent terms: is a fungal infectious disease; is a opportunistic mycosis
